Organism: Homo sapiens
Source: miEAA, miRTarBase mature

microRNAs (23):
hsa-miR-1258, hsa-miR-15a-5p, hsa-miR-15b-5p, hsa-miR-16-5p, hsa-miR-195-5p, hsa-miR-30e-5p, hsa-miR-331-3p, hsa-miR-3943, hsa-miR-424-5p, hsa-miR-4266, hsa-miR-4313, hsa-miR-484, hsa-miR-488-3p, hsa-miR-497-5p, hsa-miR-545-3p, hsa-miR-548e-5p, hsa-miR-5681a, hsa-miR-6730-5p, hsa-miR-6838-5p, hsa-miR-6856-3p, hsa-miR-6887-3p, hsa-miR-6888-5p, hsa-miR-7977

microRNA set: POLDIP3
